microRNA set: phosphatidylinositol biosynthetic process (GO:0006661)
Species: Mus musculus
Database: miEAA, GO Annotations indirect mature

microRNAs (15):
- mmu-miR-15a-5p
- mmu-miR-804
- mmu-miR-665-3p
- mmu-miR-17-5p
- mmu-miR-1195
- mmu-miR-16-5p
- mmu-miR-19b-3p
- mmu-miR-9-5p
- mmu-miR-3082-5p
- mmu-miR-124-3p
- mmu-miR-706
- mmu-miR-181a-5p
- mmu-miR-340-5p
- mmu-miR-301b-3p
- mmu-miR-3089-5p
